Organism: Homo sapiens
Source: ChEA3 tissue library, adipose
Content: genes co-expressed with the factor in samples of this tissue

Co-expressed genes (300):
N4BP2L1, LDB2, CYYR1, A2M, S1PR1, PRKCH, MYCT1, GIMAP8, GIMAP6, HLA-E, EMCN, GIMAP5, ADGRL4, PECAM1, AIF1L, SHE, JAM2, ERG, LPAR6, SPARCL1, CD34, MFNG, HHEX, ANKRD29, GIMAP4,
MEOX2, TEK, DIPK2B, ABLIM1, CARD8, MFSD6, ADGRF5, AFDN, GIMAP2, MTUS1, TM4SF18, RCSD1, GPR160, ARHGDIB, FGD5, CDH5, USP4, IKBKB, MBD2, SOX7, APOL3, GIMAP7, NOSTRIN, CALM1, CLIC2,
KL, IRAG2, ENPP4, AGO4, TNFSF10, MMRN2, PTPRB, PDE2A, RBM17, CD300LG, PKP4, DSC2, SH3BGRL2, CD93, RHOJ, ETS1, ST6GAL1, C6orf141, EPAS1, EFCAB14, INPP5D, KAT2B, EIF4E3, STAT5B, ECSCR,
TNFRSF1B, TSPAN12, LRCH1, RASSF3, FLT1, NDRG2, KLF8, CD74, LRRC8C, MT-ND1, MT-CO1, PALMD, ST8SIA4, PTPN18, SUN1, NEK3, PRPF3, LMO2, KLF11, CASP10, SLC60A1, TMEM273, C1orf115, PDE9A, ITM2A,
MEOX1, ESAM, ARGLU1, KDR, KLHL3, NLRP1, RAPGEF5, ROBO4, CBX7, PARM1, GMFG, MYO5C, SV2B, GPRC5B, LITAF, DACH1, MT-ND2, LGALS8, HLA-DOA, F8, EPB41L2, MGAT4A, SELENOP, HLA-DRA, HLA-DPA1,
POU6F1, ARHGEF7, MARK1, ZMAT1, CNTNAP3B, RBM26, WWP1, RNF38, LRRC70, PGM5, RGS5, CCL14, FGL2, MT-ND4, PDGFB, CTNND1, SUCNR1, CCDC88C, AQP1, CEACAM21, ZNF700, FAM124B, SNX1, TCF4, DPY19L2,
FAM13C, POLI, BTNL9, LRATD2, CSDE1, HVCN1, ANKRD10, GIMAP1, HSD17B13, HNRNPH1, YTHDC1, DOCK9, RNF19A, OGA, LCP2, ARHGAP27, PABIR2, PHF10, CCDC85A, HCLS1, SORBS1, ZNF662, AP1S2, SRSF11, MECOM,
ABLIM3, DENND11, ARHGAP25, LUC7L3, RIPK3, FNBP4, FAM107B, EZH1, PNISR, CEP68, ARHGEF15, ZBTB14, DMTF1, HMGB1, FOXO4, TMEM50B, ECM2, ZNF326, SRSF5, DSG2, LAMA3, TMEM150C, GAB3, EEF2K, WSB1,
SEC14L1, ITPKB, ADGRG1, SPATA13, ZNF33A, ITSN2, NEURL1B, EBF3, CYRIA, NKTR, KCTD12, RP11-693N9.2, RRN3P1, ZNF224, EFNA1, TIE1, HEY1, WAC, HLA-DPB1, CD46, ITIH5, FRA10AC1, BCL6B, CLEC14A, STX7,
TAL1, ANAPC4, PIK3CB, THOC1, CAT, GBP4, CCDC82, KBTBD2, ITGA1, KMT5B, LUC7L2, NTRK2, AFAP1L2, MTURN, RCOR3, PTPRM, IL33, TGFBR2, HNRNPH3, CYTH1, PARP6, GUCY1B1, CYP4X1, AMY2B, CCDC191,
PREX2, TACC1, PTPN12, ENPEP, TSPAN18, TENT2, TXNIP, LNX1, FRY, GSAP, CENATAC, GPC3, IFNAR2, TACR1, PTPRN2, MT-ND5, RIMKLB, ANO1, CALCOCO2, PCDHB4, ZNF182, SEC62, DDHD2, MAN2A2, NR1D2,
PHF11, ATP8A1, GUCY1A1, HLA-DRB1, PCMTD2, ELOVL7, PPM1A, TDRD10, ALDH2, ADAM22, OLFM1, TRIB2, HNMT, APLNR, SPTLC2, CA4, LHX6, TBC1D15, GLCCI1, TM6SF1, POGZ, SETD3, GPIHBP1, ARAP3, MLKL

Transcription factor: FLI1 (Fli-1 proto-oncogene, ETS transcription factor)
